Organism: Homo sapiens
Source: ChEA3 tissue library, colon
Content: genes co-expressed with the factor in samples of this tissue

Co-expressed genes (300):
NKRF, EID2, CDC25A, ETF1, TSN, CCT4, SMG8, TTC27, PPP2CA, NPM1, DBIL5P, DYNC1LI1, DDX28, DHX9, YTHDF1, ABCE1, NUP153, YWHAG, ATP6V1E2, ZKSCAN4, SET, MTPN, ZNF416, HASPIN, UBFD1,
YBX1, DNAJC25-GNG10, CCT5, CSNK2A2, YRDC, AL022067.1, ZNF670, PGBD1, TUBA1B, LSM14A, TFDP1, XRCC5, MSANTD3, GTF3C4, IPO5, RAN, GPR75, GEMIN4, ZCCHC3, UBA2, SLC3A2, QSOX2, RAD23B, FBXO5, H2AZ1,
RPL6, PHF19, DUSP7, PHF13, CSE1L, COPRS, CCT7, PTDSS1, UBQLN1, ZNF689, ILF2, SEPHS1, PPT1, MIEF1, CCT2, PLK4, ZC3H15, SSRP1, ERCC6L, MCM6, KPNA3, MTA2, PGAM1, RRP1B, KIF20A,
SMIM13, TEAD4, KPNB1, EFTUD2, RNF4, XRN2, E2F3, UTP18, DBF4, HSF2, ZBTB6, GPR3, YWHAQ, CHST14, ERH, CDC25C, POLE3, NOP2, NEMP1, LRRC42, KPNA2, THAP12, RBM12, ZBTB39, DDX21,
MIS12, RACGAP1, TCP1, ZNF367, TMEM123, NUP188, WDR75, ORC1, HSPD1, CKAP2L, METAP2, RPS7, ANP32A, SNRPB, FJX1, C1QBP, FTSJ1, TRMT6, MSTO2P, WDCP, EIF3D, AURKA, MCM2, ELAC2, BRPF1,
NIFK, ZNF146, MAPRE1, TMX2P1, WDR5, UTP14A, PARP1, MIS18A, CDK2AP1, CCNA2, TMEM201, XPO1, NUDT5, SSB, VBP1, CCT8, SCRN1, ELOA, PNO1, HSPA8, CDK4, SHCBP1, MASTL, STIP1, RBM15B,
FASTKD5, NCAPG, TPX2, TGFBRAP1, RP11-673C5.1, NOL6, MRGBP, GSPT1, MEMO1, ATXN10, DIMT1, CEP55, PTBP1, AMOTL2, USP39, PSMD5, MCM3, BZW1, ARPP19, CDR2, BOD1, PIGW, PDCD2, CCDC43, ADO,
MRM2, EIF2S1, MRM3, COPS3, BYSL, DLGAP5, HNRNPK, NAT10, WDR43, PRC1, TGM1, PRPS1P2, RAB35, MTHFD1L, HNRNPA0, RSL1D1, ALKBH8, CTNNAL1, PIP5K1A, NUCLEOLIN, WDR77, CACYBP, AC083899.3, KIF4A, RPF2,
RFWD3, IPO7, MCMBP, CTD-2021K4.1, PPM1G, C4orf46, KHDRBS1, DNAJC8, CAPRIN1, MRPL9, KARS1, CDK1, SHMT2, KMT5A, TXLNG, BUB1, SPINDOC, FOXM1, ABCF2, CCT6A, HMMR, BICD2, CKAP2, EIF4A1, CBFB,
RFXAP, SPAG5, NUDT15, ADNP2, MCM4, SLBP, NUP50, USP13, SMARCD1, NAP1L4, PTPN11, LDLRAD3, TWNK, GTPBP4, MEX3C, SLC41A1, EEF1A1, RPL19, FOXD1, NAA15, TSSK5P, SLC39A6, CUL4B, RINT1, ANLN,
SLC25A32, RPA1, TSLIG3A, CNP, TOPBP1, PA2G4, NCAPD2, HNRNPF, NUFIP1, KIF11, CDCA8, PPP4R1, GPR75-ASB3, BTF3L4P2, DUSP14, KDM1A, ARHGAP11A, PPAT, HDGF, DDIAS, ERF, PCGF6, ENTR1, BLMH, DCLRE1A,
ZNF202, RP11-73M18.2, TAF5L, ALYREF, AEN, FAF2, KTI12, NCAPG2, POMGNT2, EIF4G1, CTCF, TMEM81, MCTS2, MCM7, SKA3, PSMD11, CNTF, ELP1, PSMC2, LMNB1, RP13-685P2.7, WDR53, NUP88, EXOSC9, EPOP

Transcription factor: ZBTB2 (zinc finger and BTB domain containing 2)
